Organism: Homo sapiens
Source: MSigDB 2026.2.Hs, GO biological process

Members (5):
- OSBPL10 (oxysterol binding protein like 10)
- OSBPL11 (oxysterol binding protein like 11)
- OSBPL9 (oxysterol binding protein like 9)
- VAPA (VAMP associated protein A)
- VAPB (VAMP associated protein B and C)

Set: GOBP_PHOSPHOLIPID_TRANSFER_TO_MEMBRANE
phospholipid transfer to membrane
Exact source: GO:0006649
